Organism: Homo sapiens
Source: Enrichr library GO Biological Process 2026
Set type: genes annotated to a Gene Ontology biological process
Resource: http://www.geneontology.org/

Genes (9):
ZNRF2, C2CD5, ANXA2, ANXA1, ZNRF1, SYT3, SNCA, DOC2B, SYT9

Set: Positive Regulation of Vesicle Fusion (GO:0031340)
